RBPJ (recombination signal binding protein for immunoglobulin kappa J region)
Homo sapiens, ChEA3, GTEx co-expression library

Content: the 300 genes whose expression follows the factor's most closely across GTEx samples

Co-expressed genes (300):
STAG2, SP3, PTPN12, PTGES2, WASHC4, ATXN3, CREBRF, RAB8B, PICALM, SLC33A2, TENT2, CREB1, MCAT, SWAP70, SYNE3, PML, KLF7, IFI16, ARID4A, RO60, ATP5IF1, RICTOR, DICER1, KCTD12, PHC3,
DOCK11, WRNIP1, DNAJC30, KAT6A, KMT2E, SP100, UVRAG, CTDSPL2, NDUFC2, MIER1, C6orf136, PHF3, CNOT8, DENND6A, ZBTB37, RAP1B, BNIP2, RBMS1, NFS1, SDCBP, PHIP, PIK3CA, STX7, EMILIN2, CDK16,
RITA1, ERICH1, FAM91A1, ATP5MF, RASA3, MAP3K2, SPOPL, UHRF2, LYST, MCUB, MRPL27, IQGAP1, SESTD1, PRDX2, RHOA, PTEN, CSGALNACT2, PPP1R16A, APEH, MRPS26, ATP5F1A, DENND4C, ATP8B4, MLST8, PELI2,
PTAR1, MKKS, GHITM, MRPS11, KLF6, DNAJA3, POLDIP2, ZNF136, MAP4K5, PAK2, NDUFC1, ERAL1, ZNF333, MCRIP2, NEMP1, PPP2R1A, PTPA, DNAJC28, TUFM, TBC1D2B, MAML2, ELF1, MRPS7, SENP7, MOB1A,
MAP3K8, NIPBL, MPC2, VPS13B, UQCR10, MRPL57, URGCP, WDFY1, CLEC2B, VAMP3, PRDX5, NDUFS3, ARNT, BNIP3L, NDUFB2, CCDC50, FNIP1, UQCC2, TGFBR3, CWF19L2, WIPF1, CLUH, LRRC70, UQCRQ, DRC4,
SIRT3, TMEM177, STXBP3, ATP6V1D, MRPL38, GOT1, BTRC, NUMB, CRTAP, NDUFS8, PPP1R37, SLC71A1, GBP2, RASA2, IFNGR1, MRPS24, CHRDL1, COLGALT1, RIPK2, PHPT1, ELP6, TIMM50, AKAP10, ATP5F1B, GNAI2,
PRADC1, ACAP2, NDUFA13, PPP6R2, MRPL34, NPAT, TCF12, PTS, NDUFB11, COX8A, MED9, FOXN2, MTCH2, SMAD2, BOD1L1, ZKSCAN8, ASPSCR1, SH3D19, MSN, FASTK, EPN1, HLX, GOT2, CALHM2, XRN1,
EBF1, FARSA, TSFM, TOLLIP, APOO, LRRC8C, SMCHD1, PMPCA, RABL6, RNF19A, DDAH2, EEF1A2, MRPL2, MCMBP, LSM4, ANP32B, CLDN12, TSPYL1, TIMM13, ATP5MJ, ARV1, TRUB2, TGFBR2, ZFP36L1, HDAC7,
APOL3, MIS18BP1, MTX2, RNF13, HPS3, NUDT16L1, GNA13, NR2F6, TACC1, MRPL12, ATP5F1D, TAOK1, UBXN7, NDUFV1, PDS5B, CMAS, MOSPD2, DENND3, MRPL51, TMEM273, TSPAN17, RYBP, PLEKHH2, OPA3, CISD1,
ABCA9, ASAP1, NDUFA10, GATD3, EARS2, CPEB3, DPYD, ABCF3, FAM76B, BTAF1, SLC66A3, GLI3, LCMT1, VENTX, ATP5MC1, ALPK1, LETM1, PHF11, AGFG1, NDUFA7, HAX1, ATPAF1, EBLN2, UQCRC1, PLSCR1,
ALMS1-IT1, STOM, SLC15A3, SLIRP, ARPC5, NDUFA3, FH, MED30, SNTB2, LIN7B, LBR, FKBP15, PGP, COPS7A, HAGH, MICOS13, CMTM3, DSE, UBE2O, PPP1R18, POMGNT1, BRWD3, RLF, GLIPR2, TACO1,
NDUFA5, LRRN4CL, MRE11, TUSC2, PIEZO1, ATF7, AP3D1, PRKD3, PGAM5, NF2, FGF7, USP5, MPI, MRPS33, SMARCE1, NDUFB9, HINT1, SARS2, MTFR1L, IFNAR2, SNU13, PAN3, CYC1, THOP1, ANGPTL2
